TG(20:0/20:3(5Z,8Z,11Z)/20:2n6)
Homo sapiens, Harmonizome dataset HMDB Metabolites of Enzymes

Link: http://www.hmdb.ca/metabolites/HMDB45802
Set type: metabolite
Association: protein-metabolite associations by manual literature curation
Measurement: association by literature curation

Genes (34):
- APOA1 (apolipoprotein A1)
- APOA4 (apolipoprotein A4)
- APOA5 (apolipoprotein A5)
- APOB (apolipoprotein B)
- APOC3 (apolipoprotein C3)
- APOE (apolipoprotein E)
- CD36 (CD36 molecule (CD36 blood group))
- CEL (carboxyl ester lipase)
- CES1 (carboxylesterase 1)
- CETP (cholesteryl ester transfer protein)
- CPT1A (carnitine palmitoyltransferase 1A)
- CPT1B (carnitine palmitoyltransferase 1B)
- CPT2 (carnitine palmitoyltransferase 2)
- DGAT1 (diacylglycerol O-acyltransferase 1)
- DGAT2 (diacylglycerol O-acyltransferase 2)
- LIPA (lipase A, lysosomal acid type)
- LIPC (lipase C, hepatic type)
- LIPE (lipase E, hormone sensitive type)
- LIPF (lipase F, gastric type)
- LIPG (lipase G, endothelial type)
- LPL (lipoprotein lipase)
- MGLL (monoglyceride lipase)
- MOGAT1 (monoacylglycerol O-acyltransferase 1)
- MOGAT2 (monoacylglycerol O-acyltransferase 2)
- MOGAT3 (monoacylglycerol O-acyltransferase 3)
- MTTP (microsomal triglyceride transfer protein)
- P4HB (prolyl 4-hydroxylase subunit beta)
- PLB1 (phospholipase B1)
- PNLIP (pancreatic lipase)
- PNLIPRP1 (pancreatic lipase related protein 1)
- PNLIPRP2 (pancreatic lipase related protein 2 (gene/pseudogene))
- PNPLA3 (patatin like domain 3, 1-acylglycerol-3-phosphate O-acyltransferase)
- PNPLA4 (patatin like domain 4, phospholipase and triacylglycerol lipase)
- SLC27A1 (solute carrier family 27 member 1)
